Organism: Homo sapiens
Source: PanglaoDB
Organ: Skin
Germ layer: Mesoderm

Canonical markers (25):
- F2RL1 (F2R like trypsin receptor 1)
- ADIPOR1 (adiponectin receptor 1)
- CDH1 (cadherin 1)
- CNR2 (cannabinoid receptor 2)
- LTA4H (leukotriene A4 hydrolase)
- CEBPB (CCAAT enhancer binding protein beta)
- RDH12 (retinol dehydrogenase 12)
- CAMP (cathelicidin antimicrobial peptide)
- CALCA (calcitonin related polypeptide alpha)
- SRD5A2 (steroid 5 alpha-reductase 2)
- EXO1 (exonuclease 1)
- HRH1 (histamine receptor H1)
- CRHR1 (corticotropin releasing hormone receptor 1)
- CYP24A1 (cytochrome P450 family 24 subfamily A member 1)
- FFAR3 (free fatty acid receptor 3)
- IHH (Indian hedgehog signaling molecule)
- CEBPA (CCAAT enhancer binding protein alpha)
- ANGPTL4 (angiopoietin like 4)
- S100A7 (S100 calcium binding protein A7)
- KLF5 (KLF transcription factor 5)
- FFAR2 (free fatty acid receptor 2)
- CRH (corticotropin releasing hormone)
- KRT7 (keratin 7)
- PTGER2 (prostaglandin E receptor 2)
- MUC1 (mucin 1, cell surface associated)

Cell type: Sebocytes
